# antigen processing and presentation of endogenous peptide antigen via MHC class Ib

Organism: Mus musculus
Source: Gene Ontology annotations
Aspect: biological process
Evidence codes: IBA biological aspect of ancestor; IDA direct assay

The process in which an antigen-presenting cell expresses a peptide antigen of endogenous origin on its cell surface in association with an MHC class Ib protein complex. The peptide is typically a fragment of a larger endogenous protein which has been degraded within the cell. Class Ib here refers to non-classical class I molecules, such as those of the HLA-E gene family.

Genes annotated directly (2):
- H2-M3 (histocompatibility 2, M region locus 3): acts upstream of or within, IDA PMID:8464890
- H2-Q9 (histocompatibility 2, Q region locus 9): acts upstream of or within, IDA PMID:18541714 | involved in, IBA

Genes annotated directly: involved in, IBA (24):
Azgp1, H2-D1, H2-K1, H2-L, H2-M1, H2-M10.1, H2-M11, H2-M2, H2-M9, H2-Q10, H2-Q6, H2-Q7, H2-Q8, H2-T23, H2-T24, H2-T3, H2-T5, H60b, H60c, Raet1a, Raet1b, Raet1c, Raet1d, Raet1e

Further genes annotated to more specific terms (1):
Tap2

Identifier: GO:0002476
Synonyms: endogenous peptide antigen processing and presentation via MHC class Ib
Parent terms: is a antigen processing and presentation of peptide antigen via MHC class Ib; is a antigen processing and presentation of endogenous peptide antigen
Child terms with annotated genes: antigen processing and presentation of endogenous peptide antigen via MHC class Ib via ER pathway (2)
